Organism: Macaca mulatta
Source: Gene Ontology annotations
Aspect: biological process
Evidence codes: IEA electronic annotation

Genes annotated directly (1):
- CDH17 (cadherin 17): involved in, IEA

GO term: positive regulation of integrin activation by cell surface receptor linked signal transduction
Any process that activates or increases the frequency, rate, or extent of integrin activation by cell surface receptor linked signal transduction. This can occur by increased affinity of an integrin for its extracellular ligands.
Identifier: GO:0033626
Synonyms: cell surface receptor linked signal transduction leading to integrin activation; cell surface receptor linked signal transduction leading to integrin complex activation
Parent terms: is a cell surface receptor signaling pathway; is a positive regulation of integrin activation
